COLO679
Homo sapiens, Harmonizome dataset CCLE Cell Line Gene CNV Profiles

Set type: cell line
Association: gene-cell line associations by copy number variation of gene across cell lines
Measurement: copy number variation by microarray

High copy number (1205):
KCTD17 BCL2L13 ATP6V1E1 MIR3198-1 CIMIP4 TST WBP2NL HECW2 CECR2 PRR5-ARHGAP8 LL22NC01-81G9.3 MPST BID ARHGAP8 MYH9 ZBED4 LOC90834 BRD1 PIM3 IL17REL CRELD2 HSFY1P1 GAB4 ANKRD62P1-PARP4P3 CCT8L2
XKR3 TPTEP1 LARGE1 SERHL ZNF280A ZNF280B PRAME LOC648691 RRP7A ZC3H7B ACO2 POLR3H CSDC2 PMM1 TEF TOB2 PHF5A MLC1 MOV10L1 ALG12 SMCHD1 POM121L1P GGTLC2 XRCC6 C22orf46P
DESI1 SNU13 OR2T2 VPREB1 HDHD5 HDHD5-AS1 TMEM121B ADA2 CECR3 IL17RA CECR7 SEZ6L MEI1 C22orf39 UFD1 MIR650 BMS1P20 SLC25A18 CES5AP1 RGL4 ZDHHC8BP IGLL1 GUSBP11 MICAL3 MIR648
LPIN1 CLDN5 CDC45 PPM1F TOP3B TAFA5 PEX26 FLJ41941 LINC00895 TMEM191B PI4KAP1 RIMBP3 YPEL1 MIR301B MIR130B YDJC PPIL2 SDF2L1 CCDC116 MAPK1 FBXW4P1 ARHGEF34P OR2A7 TUBA8 RTL10
TANGO2 TXNRD2 ARVCF COMT MIR185 MIR4761 RAB36 UBE2L3 POM121L8P GRK3 BCR IGLL5 DRICH1 LYPD6 DGCR8 MIR3618 MIR1306 TRMT2A RANBP1 ZDHHC8 LOC388849 RTN4R LOC284865 LINC00896 MIR1286
DGCR6L TBX1 RND3 ARL5A MMADHC TMEM191C PI4KAP2 LYPD6B GNB1L TENM1 DGCR6 STAM2 CACNB4 KIF5C EPC2 HIC2 SERPIND1 RIF1 MIR4773-2 MIR4773-1 TNFAIP6 NMI RBM43 NEB HYAL6P
HYAL4 WASL NDUFA5 IQUB LMOD2 ASB15 MED15 KLHL22 ZNF74 SCARF2 POT1 SESTD1 PRODH PRPF40A LZTR1 LRRC74BNL AIFM3 THAP7 THAP7-AS1 POM121L4P TMEM191A SLC25A1 TAS2R16 CRKL SNAP29
RNF148 RNF133 NOBOX LCE1D P2RX6 SLC7A4 TTC28 GNAZ RSPH14 TMEM229A SLC13A1 SPAM1 LOC154872 GPR37 CDK5R2 CHPF MIR3132 GSC2 TSSK2 ESS2 ASIC4 ARL6IP6 MIR4268 WNT6 WNT10A
CLTCL1 DES GMPPA SPEG PIP ABCB6 FEZF1 FEZF1-AS1 USP18 TPK1 LRRC74B P2RX6P MIR5702 PI4KA SLC16A14 FMNL2 PTH2R SP140 CYP27A1 PRKAG3 MIR4776-2 MIR4776-1 OR2A5 MIR3131 CRYBA2
CFAP65 IHH LOC100129175 FEV LINC00608 MIR375 PTPRZ1 AASS DGCR5 DGCR11 TMEM198 MIR4439 SLC4A3 DNPEP ATG9A H3P6 MRPL40 LINC01963 AHCYL2 BARD1 NHEJ1 SLC23A3 NYAP2 TAS2R40 ZFAND2B
RETREG2 TMEM139 CASP2 GSTK1 CNPPD1 OR6V1 OR6W1P BCRP2 CNOT9 AGK LOC100130451 RHBDD1 LOC646736 WDR91 CYREN TMEM140 TPI1P2 TNPO3 STRA8 RESP18 OR2A25 OR2A2 OR2A12 MIR490 OR2A14
SLC13A4 STMP1 FAM180A CHRM2 NUP205 KIAA1549 ZC3HAV1L LOC349160 USP40 KCNE4 CXCR1 TSPAN33 SMO SP110 TTLL4 STK36 RNF25 ZC3HAV1 PLCD4 ZNF142 BCS1L MIR548F4 LOC407835 CNOT4 MTPN
LUZP6 MREG OR2F1 OR6B1 LOC729683 LIMD2 STRADA FLJ40288 IKZF2 TACO1 COL4A4 OR2F2 DGCR2 MIR153-1 STK16 DNAJB2 GLB1L ANKZF1 PTPRN TUBA4A TUBA4B GPBAR1 AAMP PNKD CATIP
TMBIM1 ARPC2 OBSL1 INHA STK11IP AGBL3 HIRA CADPS2 MSL3B HJURP TMEM169 UGT1A1 LOC100286922 MARCHF4 XRCC5 STRIP2 MIR1471 COPS7B NPPC PDE6D PTMA MIR4468 WDFY1 SCG2 MRPL44
AP1S3 SERPINE2 FAM124B SCARNA5 SCARNA6 ATG16L1 PECR SP100 ZNF800 MIR592 TAS2R41 FAM131B ZYX TAS2R60 EPHA1 B3GNT7 ARMC9 MIR4777 CLCN1 OR9A2 NR4A2 DNER PIKFYVE PRSS37 OR9A4
CLEC5A TAS2R4 TAS2R5 TAS2R3 TAS2R38 SSBP1 IDH1-AS1 IDH1 MIR5703 WEE2 DENND11 WEE2-AS1 SLC11A1 VIL1 CTDSP1 MIR26B USP37 CPS1-IT1 PLXNA4 IRS1 ARL4C SAG DGKD TRIP12 MAP2
LOC100130880 UNC80 CREB3L2 TMEM213 CXCR2 PTN ATP6V0A4 ABCA12 DGKI LOC100144595 SVOPL BPGM AKR1B1 SMARCAL1 CUL3 MYL1 LCE1E SLC35B4 RPE ACADL FN1 FTSJ3 PSMC5 CCDC47 DDX42
SMARCD2 KANSL1L RPRM LRGUK GCC1 FSCN3 PAX4 ARF5 MAP3K3 WNT16 SPP2 PRSS1 VWC2L-IT1 MFF METTL2B CLEC2L GARIN1A LINC01000 KLRG2 FMC1 LINC00607 HIPK2 KCP LOC100130705 ATP6V1F
KCNH6 ACE IRF5 CYB561 CALU OPN1SW CCDC136 FLNC PID1 GARIN1B SOFU1 KEL TRPV5 NDUFB2 NDUFB2-AS1 ADCK2 EPHB6 TRPV6 LOC100129148 LUC7L2 FMC1-LUC7L2 CXCR2P1 RUFY4 DENND2A LOC151475
CAB39 KDM7A-DT PSMD1 HTR2B C2orf72 LINC00471 MKRN1 NUCLEOLIN NMUR1 SNORD82 SNORA75 SNORD20 RAB19 MIR5001 SLC37A3 EIF4E2 SNORC TRIM24 LOC151484 GPR55 NEU2 SPATA3 SPATA3-AS1 INPP5D NGEF
CCNYL1 TNP1 MIR4775 FZD5 PLEKHM3 MRPS33 ING3 LANCL1 FBXO36 GPD2 IGFBP2 SLC19A4P RPL37A IGFBP5 AGFG1 CCL20 TSPAN12 CRYGB CRYGC CRYGD CRYGA IFT56 LOC100507443 ITM2C CPS1
MIR129-1 LEP DNAJB3P MIR593 IMPDH1 PRRT4 RBM28 UGT1A3 PODXL MTRNR2L6 TEX44 SPHKAP AKR1B10 AKR1B15 HILPDA MARCHF7 CD302 AKR1D1 ATIC KCNJ3 CALD1 NDUFA10 MOXD2P KDM7A SGPP2
LOC93432 TBXAS1 CPED1 SND1-IT1 VWC2L UBN2 DCAF7 FAM3C EXOC4 SMKR1 MIR4269 LOC150935 CPA1 MIR335 MEST CEP41 MESTIT1 CPA2 SSMEM1 CPA4 CPA5 TIGD1 COL4A3 MGC27345 METTL21A
CREB1 WDSUB1 SLC19A3 EPHA4 LOC200726 B3GALT1 MIR3130-1 MDH1B MIR3130-2 FASTKD2 CPO OR6B2 OR6B3 PRR21 MIR4786 TNS1 COPS9 OTOS DYTN LRRC4 UGT1A9 UGT1A4 UGT1A5 UGT1A6 UGT1A7
UGT1A10 KLF14 TSGA13 COPG2 FARSB LINC-PINT ACKR3 MIR548F2 ECEL1 ALPI ACSL3 UGT1A8 PP14571 MIR149 CHRNG CHRND PRSS56 MIR2467 MGC16025 TBR1 PSMD14 KLHDC10 TMEM209 MTERF4 ACVR1C
ERMN MIR4785 PPP1R7 SLC4A10 EEF1B2 SNORA41 SNORD51 CMKLR2 MIR29A MIR29B1 RNA5SP244 MIR183 MIR182 MIR96 ZDBF2 TRPM8 NRF1 GP1BB SEPTIN5 SEPT5-GP1BB ADAM23 MOGAT1 PARP12 UBE2H MIR2355
GPC1 LINC02875 LOC200772 MIR4441 DUSP28 ANKMY1 RNPEPL1 CAPN10 GPR35 KLF7 NACA2 BAZ2B TBC1D3P2 MKLN1 NDUFS1 INO80D DPP4 GCG GBX2 AQP12B DRC11 MARCHF10 GCA IFIH1 FAP
EFHD1 SNED1 TANC2 STK25 TWIST2 FLJ43879 TANK CYTIP ACVR1 SEPTIN2 GALNT5 ASB1 TANC1 FZD7 ANO7 SUMO1 PASK HDLBP CYP20A1 ORC2 NIF3L1 ICOS CD28 CTLA4 KCND2
DAW1 TBX4 INTS2 CARF MYADML2 ASPSCR1 NOTUM STRA13 AGXT MAB21L4 MAFG SIRT7 PYCR1 MAFG-AS1 PCYT2 NPB KCTD18 IFT54 TMEM178B AQP12A CCDC140 SCN7A GCSHP3 P4HB ALYREF
ARHGDIA XIRP2 TAS2R39 GGT3P ASB18 SND1 PPP1R27 GCGR MCRIP1 AGAP1 ZC3HC1 CHCHD3 KLHL41 BBS5 FASTKD1 MBD5 FARP2 KCNH7 PLA2R1 LINC01107 CASP8 FLACC1 SNORD70 RAPH1 ABI2
CLK1 PPIL3 SH3BP4 GALNT13 RBM44 LRRFIP1 CERS6 DIRC3 MIR4774 MED13 MIR4440 ANAPC11 PRSS58 CCDC148-AS1 BRIP1 EFCAB3 SGO2 AOX1 COL6A3 PAX3 KCNJ13 SIRPB1 SLC25A10 MRPL12 MRC2
SPATS2L DAPL1 LOC100507140 BZW1 FIGN CFAP210 PHOSPHO2 PPIG AOX2P CERS6-AS1 CCDC148 RAMP1 DHRS9 TTC21B-AS1 LOC100506124 TTC21B SCN1A MLPH SNORD11 SNORD11B TMEM237 ALS2 LOC643387 HES6 STRADB
PER2 TRAK2 CASP10 PRLH RAB17 STK39 LOC151174 ARL16 ILKAP HGS WDR12 UPP2 TSPAN10 PDE6G OXLD1 CCDC137 NBEAL1 TLK2 HDAC4 COPS8 MITF ESPNL CPNE4 NUP50-DT GIGYF2
UBE2F PKP4 RBMS1 ITGB6 SCLY UBE2F-SCLY SPC25 NOSTRIN G6PC2 NRP2 KLHL30 NOP58 MPP4 CDK15 PDCD1 RTP5 CFLAR-AS1 CFLAR NDUFB3 ABCB11 METTL2A FMN2 ALPG SCN3A TAC1
GRB14 DIS3L2 KIF1A KIAA0930 MIR1249 NUP50 HYCC2 SATB2-AS1 MAIP1 TYW5 C2orf69 CEP350 FAM163A FTCDNL1 TOR1AIP2 TOR1AIP1 SCN9A CSRNP3 KLHL23 GALNT3 PHOSPHO2-KLHL23 LRP2 SEMA3D CATSPERT SLC38A11
RGSL1 LINC00272 GLUL TEDDM1 NPHS2 GRM3 ELAPOR2 TDRD5 NPLOC4 GTPBP10 LOC728323 ECEL1P2 CLDN12 SNORA70F THAP4 PRSS2 SDHAF3 SATB2 PHF21B FSCN2 FAAP100 TEX47 SSB METTL5 MGAM
ZNF648 RNASEL LOC284648 RGS16 RGS8 BOK TMEM243 DMTF1 FLJ23867 LHX4-AS1 QSOX1 LHX4 SAMD9 TP53TG1 STEAP1 DPY19L2P4 UPK3A LINC00898 MIR5692A1 LINC01124 SP5 SRI STEAP4 CFAP69 MTERF1
AKAP9 CYP51A1 CROT SIRAL2 MGC16142 RBM48 MIR3121 UBR3 RUNDC3B LRRD1 GATAD1 ANKIB1 KRIT1 PEX1 ANGPTL1 SCN2A SLC25A40 STEAP2 FZD1 PRSS3P2 SAMD9L TOR3A FAM20B BRAF MIR4424
TEX35 C1orf220 KIAA1614 RIBC2 SMC1B ABCB4 LOC284933 DHX9 GORASP2 GAD1 DLX5 DLX6 DLX6-AS1 CDK14 MIR4762 STX6 LINC01699 MR1 IER5 CDPF1 PGAP1 FBLN1 SEM1 HEPACAM2 ODF4
NPL RALGPS2 TFPI2 GNGT1 MIR4535 SHCBP1L DBF4 MIR3201 BRINP2 CACNA1E PTGS2 PLA2G4A ATXN10 WNT7B VPS50 DCAF17 METTL8 GNG11 CELSR1 GTSE1-DT TTC38 PKDREJ TLK1 MYO3B C2orf66
FAM117B ABL2 SHISAL1 TRMU GTSE1 CCDC150 LOC100130452 MIR488 PAPPA2 LOC100506136 FAM133B ABCB1 COL1A2 LCE5A CRCT1 LCE3E LAMC2 LCE3D LINC00207 COBLL1 MIR4652 MIR489 MIR653 CALCR RASAL2-AS1
LOC730102 LOC730668 CYBRD1 RCSD1 GPC2 PVRIG MARS2 COPS6 TRAPPC14 CNPY4 GAL3ST4 CASTOR3P STAG3 MBLAC1 MIR4658 LAMTOR4 TAF6 EDEM3 MPZL1 FOXRED2 AP4M1 ACBD6 TXN2 ATG4B DTYMK
MIR93 MIR106B MCM7 MIR25 BET1 STYXL2 GPA33 MIR3619 RTL6 MAEL CDK6 LAMC1 LINC00229 GTF3C3 ODR4 OCLM GRAMD4 CRNN PDC SAMM50 MOB4 HSPD1 HSPE1-MOB4 HSPE1 COQ10B
SF3B1 POGK TADA1 FMO9P PARVG PNPLA3 PNPLA5 PRR34-AS1 PRR34 C2orf80 SSTR3 IL2RB C1QTNF6 CHRNA1 CNTNAP2 TMPRSS6 ZKSCAN1 ZSCAN21 ZNF3 PPARA ZNF804B MPC2 EIF3D CERK EPHA1-AS1
MIRLET7B MIR4763 ILDR2 SGSM3 MIR591 ASTN1 SEC16B NEMP2 RFTN2 MPPED1 RAC2 EFCAB6 CREG1 MIRLET7A3 POU2F1 SULT4A1 CD247 EFCAB6-AS1 LINC00899 TPR PRG4 IVNS1ABP GS1-279B7.1 XPR1 ICA1L
PARVB AZGP1P1 AZGP1 SLC25A12 DYNC1I2 WIPF1 C1orf21 CASD1 MGC72080 MCAT KIAA0040 BIK FLG STK17B FLG2 DCAF6 GPR161 TIPRL SFT2D2 ASNS ATP5MF CPSF4 PDK4 TBC1D22A PON1
MIRLET7BHG TSEN15 CACNG2 COLGALT2 MFSD6 SMG7 SMG7-AS1 NCF2 ARPC5 APOBEC4 BOLL ING5 RAPGEF4-AS1 PLCL1 DNAH7 NEU4 RNF2 INPP1 METAP1D RC3H1 ATP5MF-PTCD1 PTCD1 BUD31 GJC3 TRIM4
OR2AE1 HMCN1 MIR5692C2 CYP3A43 CYP3A4 PON2 PON3 ASB4 ATP1B1 NOL12 NIBAN1 NMNAT2 PACSIN2 PEG10 SGCE ANKRD44 TTLL12 GPR52 GPR155 MIR933 ATP5MC3 MRPS14 LOC100505918 XCL2 MIR557
XCL1 CACYBP SERPINC1 TNN ANKAR

Low copy number (703):
LOC100130298, USP38, SEMA4B, ARHGAP26-AS1, LOC728554, CLCA2, SLC35F3, SPTBN5, TDRD12, NUDT19, RGS9BP, SLC7A9, PDCD5, LOC400684, ZNF507, DPY19L3, ADARB2, TENT4B, HSP90AB4P, PHGR1, DISP2, CCDC9B, PAK6-AS1, PAK6, ANKRD63,
PLCB2, KNSTRN, IVD, TMCO5A, LINC03103, MRPL42P5, RPUSD2, CHST14, BAHD1, RHOV, CHAC1, VPS18, DLL4, SPINT1, PLEKHA2, LINC00662, OIP5-AS1, CHP1, LTK, NDUFAF1, LOC100505835, LINC00906, ELL3, PIN4P1, SERF2-C15ORF63,
SERF2, MIR1282, SERINC4, HYPK, TERB2, MAP1A, GOLM2, CATSPER2P1, PDIA3, ZSCAN29, EPB42, TUBGCP4, LCMT2, MAPDA, STARD9, CDAN1, TTBK2, HAUS2, LRRC57, SNAP23, ZNF106, CAPN3, EIF3J-DT, EIF3J, ITPKA,
CTDSPL2, RTF1, WHAMMP1, PLA2G4D, DCAF13P3, AP4E1, USP50, USP8, GABPB1-IT1, HDC, DTWD1, TRPM7, MIR627, NUTM1, LPCAT4, EMC4, RPAP1, VPS39, GANC, TMEM87A, GCNT3, FAM81A, POLR2M, SLTM, GJD2,
ACTC1, PLEKHF1, POP4, C19orf12, UQCRFS1, THBS1, BUB1B, SRP14, SRP14-DT, TSLIG3B, RASGRP1, LINC02694, TSHZ3, PPP1R14D, DNAJC17, ZFYVE19, RAD51, GCHFR, RMDN3, C15orf62, RAD51-AS1, KNL1, FGF7, EID1, ZNF536,
INO80, JMJD7, JMJD7-PLA2G4B, PLA2G4B, MIR4310, PGBD4, EMC7, BNIP2, SLC24A5, CTXN2, MYEF2, EXD1, MIR4712, GABPB1-AS1, MIR628, PIERCE2, PIGB, CCPG1, OIP5, NUSAP1, MFAP1, WDR76, GATM, AFG2B, SLC28A2,
TRIM69, DUOX1, DUOXA1, DUOXA2, DUOX2, ARHGAP11A, SCG5, GREM1, CCNDBP1, TMEM62, SORD, TGM7, SEC22A, TP53BP1, PLA2G4F, UBR1, SLC30A4, COXFA4L3, MIR147B, BLOC1S6, TIPE3, MIR4713, IFT140, SPPL2A, SLC27A2,
MIR2116, CCNB2, ZNF280D, NOP10, TYRO3, FOXB1, MINDY2, AQP9, LINC02915, VSTM2B, GPR176, SPRED1, ANKRD27, URI1, CCDC32, SECISBP2L, CEP152, DUT, RSL24D1, RAB27A, FRMD3, PYGO1, DNAAF4, PRTG, DNAAF4-CCPG1,
ZNF770, LDHAL6B, SLC12A6, FRMD5, HERC2P9, CDX1, GABPB1, TMCO5B, RNF111, LOC283710, FAN1, MTMR10, MIR211, HMGN2P46, ONECUT1, SQOR, TMOD2, LYSMD2, GLDN, LINC00926, GTF2A2, CHRM5, MIR626, ARHGAP26, MIR1468,
ADAM10, HERC2P7, FSIP1, LOC100289656, GOLGA8EP, BMF, CEP89, LINC01310, WHAMMP3, GOLGA8IP, SLC9A4, NDUFAF4P1, COPS2, MIR4716, GALK2, MAPKBP1, MGA, ACOT1, SNORD115-2, SNORD116-8, SNORD115-1, PWAR1, SNHG14, SNORD116-28, SNORD116-1,
SNORD116-3, SNORD116-27, SNORD116-21, SNORD116-2, PWARSN, SNORD64, SNORD116-4, SNORD116-23, SNORD116-10, SNORD116-12, SNORD116-5, SNORD116-7, SNORD116-19, SNORD116-6, SNORD116-24, SNORD116-18, SNORD116-26, SNORD116-9, PWAR5, SNORD116-22, SNORD116-14, SNORD116-11, SNORD116-16, SNORD116-25, SNORD116-15,
SNORD116-20, SNORD116-17, SNORD116-13, SNORD108, SNORD107, NPAP1, SNURF, SNORD115-3, PPIP5K1, ANP32AP1, CSNK1A1P1, LOC145845, RFX7, MIR3942, AQR, LEO1, SLC6A7, KLF13, TGM5, NSMCE3, SPATA31A1, DMXL2, SCG3, BCL2L10, MIR1266,
ARPP19, GNB5, MDFI, KATNBL1, MIR4510, LOC145783, PATL2, SPG11, FAM238C, WHAMMP2, ANXA2, TUBGCP5, NIPA1, SNORD116-29, CKMT1B, RAB9BP1, SNORD115-31, SNORD115-32, SNORD115-33, PWAR4, SNORD115-39, SNORD115-30, SNORD115-28, SNORD115-37, SNORD115-48,
SNORD115-40, SNORD115-23, SNORD115-25, SNORD115-41, SNORD115-22, SNORD115-24, SNORD115-35, SNORD115-26, SNORD115-34, SNORD115-38, SNORD115-44, SNORD115-47, SNORD115-42, SNORD115-45, HERC2P2, GOLGA6L1, HERC2P10, FAM227B, TMOD3, ATOSA, MYO5C, ARHGEF9, B2M, TEX9, MNS1,
SHC4, EHD4, TJP1, GABRA5, DPH6, CDIN1, MEIS2, SNORD115-27, LOC283683, MAPK6, PLA2G4E, ATP8B4, LOC441666, MKRN3, MIR4508, NDN, EIF2AK4, SNORD115-20, PWRN1, FBN1, UBE3A, LINC00929, MYO5A, MAGEL2, GOLGA6L7,
PDCD6IPP2, AVEN, MYZAP, GCOM1, TTTY12, ZNF33B, NIPA2, SNORD115-15, SNORD115-17, SNORD115-14, SNORD115-16, SNORD115-18, SNORD115-19, SNORD115-21, SNORD115-13, NKD1, LINC00839, NEDD4, OTUD7A, XKR9, TCF12, SLC12A1, NAALADL2-AS3, CGNL1, MIR4715,
ZFP14, ZNF37BP, PCSK7, LOC100652768, TAGLN, CAPRIN2, CYP19A1, SEPTIN14P20, ALDH1A2, SIDT2, SNX29, PWRN2, MTRNR2L7, SNORD115-4, WDR72, MYO1E, GOLGA8S, CATSPER2, HERC2, LIPC, ENTREP2, APBA2, CYFIP1, SNORD115-11, SNORD115-43,
SNORD115-29, SNORD115-36, PAFAH1B2, POTEF, SNORD115-6, ITGB1, LINC00673, TTTY13, SNRPN, GOLGA8T, ARHGAP11B, SNTG2, SNORD115-7, FZD8, MIR4683, CHRNA7, ICE2, ZEB1-AS1, GJD4, STRC, CCNE1, LINC00838, CREM, ARHGAP12, TRPM1,
CALML5, UCN3, TUBAL3, CALML3, NET1, KIF5B, ARL5B, PRKCQ-AS1, PRKCQ, CUL2, HEATR4, FAM238B, FAM238A, CKMT1A, LYZL1, PTCHD3P1, LINC00837, CCDC7, CYP2E1, MTPAP, LOC100288637, SUV39H2, NEBL-AS1, GPR158-AS1, IL15RA,
ANKRD16, AKR1C8, MASTL, LRRC37A6P, ACBD5, FMN1, HLA-H, MIR1915HG, MIR1915, MIR4675, LYZL2, SKIDA1, PDSS1, NEBL, HACD1, ST8SIA6-AS1, RPP38-DT, RPP38, PPIAP30, ACBD7, OLAH, DCLRE1C, COMMD3, LOC100499489, SPAG6,
COMMD3-BMI1, BMI1, EBLN1, LOC100130992, MEIG1, CCZ1B, WAC-AS1, ATP10A, BAMBI, SEMA6D, MAP3K8, SHF, JCAD, ODAD2, SNORD115-8, CDNF, THNSL1, MIR5699, DIP2C-AS1, ADARB2-AS1, LINC00200, IDI1, IDI2-AS1, GTPBP4, IDI2,
LARP4B, RAB18, TASOR2, GDI2, FBH1, YME1L1, EPC1, C1QL3, OTUD1, C10orf67, PTF1A, AKR1C1, MINDY3, ST8SIA6, SLC39A12-AS1, CCNY, TRDMT1, MIR3155B, MIR3155A, NMT2, WAC, PRPF18, OPTN, APBB1IP, DNAJC1,
GAD2, LOC399715, MKX, LOC283070, ENKUR, HSPA14, AKR1C2, OCA2, TSPEAR, PTCHD3, MLLT10, NSUN6, ZEB1, TSNARE1, MIR1265, NRP1, LINC02249, RBM17, VIM, FAM171A1, MYO3A, PHYH, MCM10, SEPHS1, BEND7,
UCMA, MIR603, MANCR, LINC00705, PITRM1-AS1, ANKRD36B, ANKRD26, SEC61A2, DHTKD1, RORA, MIR604, MIR938, MSRB2, NUDT5, LOC100128714, GABRG3, ABI1, AKR1E2, TP53, ZMYND11, MIR4480, PRTFDC1, AKR1C4, UPF2, LOC284395,
GRM8, ARHGAP21, WDR37, DPH6-DT, FAR2P1, ZBED6, IL2RA, ADORA1, CYB5R1, ASCL5, BTG2, BTG2-DT, SNORA77, LAX1, LINC00260, RABIF, ADIPOR1, TMEM183A, CHI3L1, CHIT1, KLHL12, PITRM1, ZC3H11A, FMOD, CDC123,
OPTC, PRELP, LINC00710, CELF2-AS2, SFTA1P, PCAT6, MGAT4EP, LINC00628, KLF6, LINC00707, LINC00700, PROSER2-AS1, ECHDC3, SNRPE, KIF21B, CACNA1S, INAVA, MYOG, LOC148709, ATP2B4, TMEM9, GPR25, ANKRD30A, CAMSAP2, KIN,
ITIH2, ATP5F1C, AKR1C6P, CHRFAM7A, RET, KDM5B, IGFN1, PKP1, MDM4, LINC00303, SOX13, PROSER2, ETNK2, KISS1, GOLT1A, REN, PFKP, LAD1, ITIH5, AKR1C3, PTPN7, GPR37L1, ARL8A, MYBPH, USP6NL,
PHLDA3, TNNT2, ITGA8, UBE2T, PTPRVP, GATA3-AS1, CCDC144BP, LGR6, SNORD115-12, SNORD115-9, SNORD115-5, PIK3C2B, FAM106A, TAF3, SFMBT2, GABRB3, TTTY11, PPFIA4, TNNI1, TMEM81, RBBP5, MIR5191, TMCC2, RPS10P7, DSTYK,
GATA3, SNORD115-10, LRRN2
